Organism: Homo sapiens
Source: DisGeNET, curated associations
Class: Disease or Syndrome

Associated genes (5):
- DYNC2H1 (dynein cytoplasmic 2 heavy chain 1): score 0.75; CTD, ORPHANET; 2 papers
- IFT80 (intraflagellar transport 80): score 0.50; ORPHANET; 2 papers
- DYNC2I2 (dynein 2 intermediate chain 2): score 0.31; ORPHANET; 1 papers
- DYNC2I1 (dynein 2 intermediate chain 1): score 0.30; ORPHANET; 1 papers
- WDR35 (WD repeat domain 35): score 0.30; ORPHANET; 2 papers

Disease: Short rib-polydactyly syndrome, Verma-Naumoff type
UMLS: C0432197
